# Smad3

Organism: Homo sapiens
Source: miEAA, NPInter mature

microRNAs (2):
hsa-miR-497-3p hsa-miR-34b-3p
